# ZNF675 (zinc finger protein 675)

Organism: Homo sapiens
Source: ChEA3 tissue library, cervix
Content: genes co-expressed with the factor in samples of this tissue

Co-expressed genes (300):
POLK, HYCC2, FAM204A, ZNF529, GTF2H2, SPATA6L, RABGAP1L, LCOR, CCDC186, GPATCH2L, PGGT1B, SMC5, CRLF3, RAB3IP, BAZ2B, USP15, XRN1, GK5, NTRK3, GLB1L3, NAIP, TMEM170A, ZNG1E, ZNG1A, PTGR2,
RRN3P1, ZNF493, ANKRD36B, MYO9A, LLPH, SDCCAG8, KRABD5, DCP2, ZNF585A, ZNF774, MTBP, TRIM13, ZNF292, ZNF33A, TTC7B, ZNF793, SKIL, FRMD4B, NSUN6, HSD17B2, POC1B, SCAND2P, LRRC49, ZNF385C, MINDY2,
INO80D, CCDC82, HACD4, ZNF382, TRIP11, CYP27C1, ANKRD26, BBIP1, GPCPD1, DMXL2, DNAAF1, STK4, ZNF273, ZNF788P, VTI1A, NAPG, MAP3K13, RSBN1L, ZNF611, ZNF708, SCAPER, ZNF562, USP49, LRIG2, CLK4,
CCDC90B, GEMIN6, FGFR1OP2, STK3, EVI5, HELZ, ABHD18, N4BP2L2, XPNPEP3, C9orf72, MED28, MDM2, CATIP, REL, FGD4, SRFBP1, EXPH5, RO60, ADCY2, NMNAT1, DNAJB14, ZNF721, TIAM2, ZNF765, ZNF841,
CTD-2311M21.2, ALPK1, TMEM192, BCLAF3, POU5F2, CYB5R4, SLC38A6, TET2, F2RL3, CEP43, GAS2L3, UBE2W, CENPC, NOTCH2NLA, ATAD2B, P2RX4, PUS7L, DICER1, EPC1, CCNH, ZNF714, TAF1A, RASGRP1, ALG13, USF3,
GPN2, RBM25, ZMYM6, CRYZL1, SRGAP3, OFD1, NEMF, ZNF121, CYLD, ZNF28, FRRS1L, ZNF277, GPR155, RP11-646I6.3, ZNF559, ALG11, TMEM236, FOXN2, AMN1, GTF2IP7, CHN2, HAPSTR1, ARID4B, CSMD3, DDHD1,
CCDC32, AGO3, CCDC144A, FGGY, INO80C, SIRT5, A1BG, ZNF665, ZNF430, FCHO2, ZNF19, ZNF766, ZNG1B, TLR2, INPP5B, PHACTR3, ACBD7, ERCC6L2, SENP5, ETF1P2, ZNF470, ZNF283, ZNF37BP, TMEM167A, KLHL28,
RSRP1, UPP1, ABAT, LILRA2, MARCHF1, ARAP2, ZNF85, ANKRD10, ZNF91, CARD8, CNOT2, ZNF431, C17orf75, MAP3K2, CATSPERB, CSTA, EFHC1, USP37, PIK3C3, WDR31, C12orf76, ZNF490, ZNF780A, BDP1, CCDC122,
CEP83, POGLUT1, ZNF791, NSD3, MYNN, PKD2L2, SCAI, MRC1, ZNF564, RGPD5, SLC30A4, FSD1L, GTF2IP20, ZNF713, HLA-DQA1, AP4S1, RPGRIP1L, ENTPD1, HIVEP1, SLC24A2, CEP135, GALR1, GNAI3, CFLAR, AKAP9,
LCORL, TGS1, RP11-44F14.1, GPBP1, XIAP, CLMN, IRAK3, LIPG, LL22NC03-80A10.6, VPS36, NCF2, SENP7, ETFBKMT, MOSPD2, RRN3P3, LIN7C, ZFYVE16, RP11-307A17.2, SGK3, HOPX, TIMM23B, USP8, FCGR2C, ZFX, VPS8,
LGALS2, SIGLEC11, ZNF626, CHCHD7, ITSN2, HAVCR2, RBM48, CYP46A1, SLC8A1, RSRC2, RC3H1, ZNF383, CHD1, GOSR1, INKA2, RP11-274B21.1, NABP1, LSM8, RHBG, VSIG4, ZNF267, ECD, LINS1, LYST, AC091633.2,
TMSB4XP4, PDE4DIP, EML4, NFAT5, APOBEC3G, RILPL2, MTHFD2L, SLC35A3, PRR14L, MGAT4A, CCDC62, ZNF169, PUM3, SHPRH, CLEC5A, ANKRD44, ANGEL2, ZNF654, ZNF417, EYA3, ZNF37A, CNTRL, C2orf81, FBXO27, ATP6AP1L
